Organism: Homo sapiens
Source: ChEA3 tissue library, adipose
Content: genes co-expressed with the factor in samples of this tissue

Co-expressed genes (300):
FPR1, CXCR1, VNN2, CXCR2, HAL, CSF3R, PROK2, ADGRE3, TNFRSF10C, SERPINA1, MNDA, APOBEC3A, GLT1D1, SORL1, FCGR3B, TMEM71, PADI2, S100A9, ADGRG3, NFE2, SELL, HSH2D, LIPN, P2RY13, JAML,
RIPOR2, SIGLEC5, MGAM, S100A8, CEACAM4, SEMA4D, CSF2RBP1, MYO1F, PTPRC, TAGAP, ARHGAP9, CLEC7A, CMTM2, ADAM8, CASP5, CLEC4E, GAPT, CSF2RB, RGS2, RASSF2, TSPAN16, LILRA1, IL18RAP, ALOX5, NCF2,
RESF1, LRRK2, PADI4, FRAT2, RASSF5, TLR6, RASGRP4, CYTIP, AQP9, CCR2, FCN1, RNF149, CLEC17A, LYN, EVI2B, TREML4, PLXNC1, CD300E, SELPLG, PRKCB, LAT2, CCR3, CXCR4, NFAM1, SMCHD1,
HCK, RGS18, PELI1, LILRB3, VNN3P, FYB1, JAK3, SMAP2, CLEC4D, NLRP9P1, CFP, LILRA2, TLR8, KRT23, CD300LF, DOK3, NCF1B, SIGLEC10, TMEM154, ADGRE2, APOBR, WAS, RP11-704M14.2, RP11-321E2.5, MMP25,
LILRB2, SNX20, IPCEF1, PTAFR, PARP8, FCRL3, SIRPB1, MS4A3, PIK3CD, SIRPB2, LST1, TREM1, ANKRD34B, SLC11A1, GBP5, TLR1, CNBD1, AOAH, KIF21B, HRH2, USP15, FCRL1, KCNH7, PTPRJ, TIGD3,
BIN2, C19orf38, PIM2, TUBB1, MAP3K1, PSD4, NAMPT, GPR141, ATG16L2, MS4A1, PLAC8, P2RY10, OLIG1, IKZF1, ICAM3, CTB-133G6.1, S100A12, SLC25A37, VSTM1, NOD2, ITGAL, GCA, DOCK8, HSPE1P18, SLA,
ARHGAP25, C11orf21, PAG1, PSTPIP1, REM2, C5AR1, ARMH2, PREX1, AC008984.7, NLRP12, SLC12A1, CORO1A, GPSM3, IL6R, ANKRD44, FOLR3, HSPA6, DPEP2, BAZ1A, LCP2, RP1-229K20.5, NCF1, RP11-44F14.4, CREB5, GLULP5,
CLEC12B, CST7, FPR2, AC079325.6, ARHGAP30, INPP5D, AIM2, PDE7A, PTPN6, CASP8, GPR27, ZBP1, FUT7, DTHD1, PIK3CG, FMNL1, C9orf72, CLEC12A, LRRC25, TTC24, MYO1G, STK4, RASGRP1, ITGAX, TLR2,
PRAM1, ATP2A3, CASP4, NUP210, SLAMF6, CLEC1B, CX3CR1, DEF6, NCF1C, CD300A, NCF4, SSH2, VAV1, CD37, IRAG2, TREML5P, S100P, PIK3R5, RAB3D, SRGN, PGLYRP1, FGR, RAB27A, PTPRE, P2RY8,
DENND1C, LY75, PATL2, SAMSN1, CNOT6L, ITK, HCLS1, FAM157A, MCTP2, STK17B, ACAP1, MCL1, BTLA, CCDC88B, IGHJ3P, TAS2R40, AC013264.1, HBB, CASP1, CDA, S100Z, PCF11, TLR4, SLC24A4, CYFIP2,
LAX1, CR1, LIMD2, ERMN, CD244, FCRL2, DOCK5, CD19, CNTRL, ST8SIA4, CCR6, MCEMP1, SLAMF1, PHOSPHO1, ZAP70, CD79A, CD48, CRLF3, EVI2A, SLA2, TRGC1, IL7R, ARHGAP15, CD5, CR2,
GPCPD1, RNF175, PRF1, GPR174, CPPED1, LTB, TMC8, ARAP2, LPAR2, CD53, RCSD1, ADGRE5, RGS14, LYZ, CXCR2P1, DPEP3, IFIT1B, ALOX5AP, RP11-327P2.7, ADGRE1, ZNF217, NLRC3, EOMES, C5orf58, MTND4LP12

Transcription factor: MXD1 (MAX dimerization protein 1)
